Organism: Homo sapiens
Source: DisGeNET, all sources
Class: Finding

Score 0.1 to 0.3 (79):
ACTA1 ATRX EEF1A2 GPC4 FGF8 FGFR1 FOXG1 FLII GAS1 GLI2 ITGA7 KCNJ6 KRAS MECP2 MEIS2 ALDH6A1 MYL2 NODAL ROR2 PAX3 PPP2R1A PTCH1 RYR1 SHH SIX3
CDKL5 TCF4 TCF20 CRIPTO TGIF1 TPM2 TPM3 ZIC2 KMT2D DCHS1 FOXH1 HACD1 RAB11B ZNHIT3 PLAA PIGL PREPL HUWE1 DEAF1 RAI1 WDR4 IL1RAPL1 IQSEC2 PIGN PGAP2
DLL1 CDON IER3IP1 KCNK9 SUFU MAP3K20 NCAPG2 PIGV MBD5 SELENON NXN TMEM237 FAT4 UBA5 MED25 PIGO DISP1 PIGY RSPRY1 SLC25A46 ADAMTSL1 PGAP3 TBCK DIS3L2 BRAT1
CHAMP1 PIGW NEXMIF NPHP3-ACAD11

Disease: Tented upper lip vermilion
UMLS: C1839767
